Transcription factor: ZNF175 (zinc finger protein 175)
Species: Homo sapiens
Database: ChEA3 tissue library, ovary
Content: genes co-expressed with the factor in samples of this tissue

Co-expressed genes (300):
AC005740.4 RP11-723O4.6 IMMP1L AC138645.2 PLEKHA5 RP11-214O14.1 NDUFB4P12 DZIP1L EIF4BP5 KCTD18 ODAPH BPTF SLC17A8 FAM86LP MCM3AP RNF20 ACOXL IKZF4 ENPP7P8 NDUFB4P3 AC005041.11 LRRD1 TEX13A AC005102.1 LUZP2
VWC2 KB-1980E6.2 RP11-449H3.3 RASA4CP AC006033.22 EEF1DP3 RP11-337A23.5 RP11-254B13.4 RP11-297K7.1 RP11-795F19.5 CRYZP2 AP3B2 OR2L8 RNF111 CFAP20DC CCNJP2 TIMM8AP1 MRRFP1 MS4A6E RP11-629O19.1 LIAS DSC2 ANGPTL8 RP11-47F1.1 RP11-432M8.12
CEP164P1 CDK11A RP11-618I10.2 LA16C-431H6.6 CTD-3107M8.1 AC015849.14 RP11-728L1.1 TMIGD2 MARK2P13 RP11-360K13.2 FTH1P12 RP11-286B5.1 LGALS12 RP11-621H8.2 PRPF38AP2 RP11-421N8.1 RP11-648O15.1 PKP1 OR6K1P HMGB1P1 OLA1P1 RPS3AP15 NRBF2P4 FNTAP1 IGKV2D-24
RP11-52B19.1 TPM3P1 GARIN6 RP11-57C19.6 SLC47A1P1 RP11-20O24.4 RP11-321E2.6 FUNDC2P2 RP3-407E4.4 RP11-73B8.2 AC079834.1 RP3-509I19.1 RP11-66N5.2 CDRT15P5 CTC-512J14.5 RP1-313L4.4 EIF4A2P1 AKR1C7P CHCHD3P1 NDUFB4P2 LINC02694 SUMO2P4 RP3-476K8.4 IQCF2 BRD7P5
CCP110 PRDM8 MED28P7 AC092641.2 NFYAP1 OR51V1 MEX3B CTA-331F8.1 ZNF805 MTND4P14 OR7E163P HMGB3P4 ESRRAP1 AC012513.4 AC108479.2 AC002075.3 CELF6 COL28A1 OR7M1P OR5P2 POM121L4P HEPACAM2 RP11-204K16.1 IGHV3-35 RPS17P5
ZNF329 PCDHGA3 GOLGA2P5 RP11-583F2.1 NPM1P51 IPO7P1 ZNF230 CCL17 AC016561.1 EXOC3L2 MTATP6P2 DPY19L1P1 TRIM31 TCEA1P4 GYG2P1 RPL32P3 RP11-1134I14.2 SOX30 RP11-589F4.2 RP11-123K3.4 RPL29P22 AC009302.2 RPS4XP9 RP11-792A8.1 IQSEC2
STX6 RP11-302B13.1 OR2A20P KRTAP5-1 OSTCP5 RP11-299L17.1 RPGRIP1 NENFP1 POLR2D KRTAP5-11 MTCO3P21 SYNRG RP11-74K11.1 PEX5 FARP2 ZNF169 RP11-214K3.5 NACAP8 RP11-536P16.5 RP11-366M4.11 CTD-2228K2.1 ZFC3H1 HRC HTR7P1 RP11-101O6.2
TBC1D3H TBCAP1 AL022397.1 TRIM60P14 OLFML2B TRMT11 NSRP1 EEF1DP7 NPM1P31 KRT8P35 OMP SCRN3 ADORA3 ZNF157 PDCL LLFOS-48D6.2 APOBR CH17-124M20.1 PLCD4 PARP4P2 RPSAP61 LRRFIP1 ZNF396 UBE2Q2P2 HNRNPUP1
RP11-195B21.3 DQX1 PATL2 PRLHR CD200R1L WDR27 AC004076.9 HNRNPA1P17 OR2A9P HAND1 RP11-113C12.4 CTD-2331H12.8 SIPA1L2 AC005740.3 RP11-216N21.2 MTHFD1P1 RP11-192M23.1 MAN2A2 KNTC1 CCR2 RP11-483K5.2 ZC3H13 RPS26P8 MARK3 SFXN5
TTC24 KIAA0586 AC017081.2 RP1-19N1.1 RSRC2 ADGRD2 B3GNT6 EXOC8 MTX1LP RP13-726E6.2 PTGES3P2 SCN3A SETD2 RPS24P13 IL18R1 RP11-7D5.2 SEC16B NLRX1 PLEKHA8P1 TMPRSS11BNL RP11-804M7.1 GPR25 CH507-42P11.1 THSD7A LILRA6
AC063976.7 ZNF814 RP11-350E12.5 MAGEC1 PCDHA14 CLK2P1 TRIM60P19 TLR6 RP3-445O10.1 RP11-358L22.2 KRT8P19 CCDC88B SUMO4 CABYR ERN1 CIBAR1P2 ODF2 IAPP SLC24A4 CEP95 SP4 CEP152 RP11-598D12.1 DMD SPATA31G1
GDNF CLHC1 TNFSF13B MON2 ZNF619 PRRC2C HNRNPKP5 CH17-184J24.1 CEP76 TMEM154 PSMD8P1 BTBD8 RAD50 HNRNPA1P23 XXBAC-BCX105G6.12 TEP1 BEAN1 C20orf202 ARHGAP21 GABRR2 USP8 LRP8 PLEKHG6 CR1 TK2
